Organism: Drosophila melanogaster
Source: FlyBase phenotype annotations (phenotypic class, or the anatomical structure affected)

Genes whose perturbation gives this phenotype (1):
- mago (mago nashi): mago<1> PMID:9210377

Phenotype: posterior aeropyle
An acellular anatomical structure at the posterior pole of the eggshell that is postulated to act in respiration. It consists of the imprints of 6-15 small central cells surrounded by the imprints of 10-15 peripheral cells, which can be distinguished from the larger imprints of the main body follicle cells.
Identifier: FBbt:00000047
Parent terms: is a chorionic specialization
